# Obesity

Organism: Homo sapiens
Source: DisGeNET, curated associations
Class: Disease or Syndrome

Associated genes (205):
- MC4R: score 1.00; CTD, GENOMICS_ENGLAND, UNIPROT; 15 papers
- PPARG: score 1.00; CTD, GENOMICS_ENGLAND, UNIPROT; 3 papers
- POMC: score 0.90; CTD, GENOMICS_ENGLAND; 2 papers
- CPE: score 0.73; CTD, GENOMICS_ENGLAND; 2 papers
- AGRP (agouti related neuropeptide): score 0.70; CTD; 0 papers
- LEP: score 0.70; CTD; 14 papers
- LEPR: score 0.70; CTD; 10 papers
- PCSK1: score 0.70; CTD; 1 papers
- ENPP1: score 0.70; CTD, GENOMICS_ENGLAND; 0 papers
- SIM1: score 0.70; GENOMICS_ENGLAND; 1 papers
- UCP3: score 0.70; CTD, UNIPROT; 1 papers
- SH2B1: score 0.70; CTD, GENOMICS_ENGLAND; 2 papers
- NR0B2: score 0.69; CTD, GENOMICS_ENGLAND; 0 papers
- BBS4: score 0.66; GENOMICS_ENGLAND; 0 papers
- MKKS: score 0.66; GENOMICS_ENGLAND; 0 papers
- BBS1: score 0.62; GENOMICS_ENGLAND; 0 papers
- CNR1 (cannabinoid receptor 1): score 0.60; CTD; 1 papers
- CRP: score 0.60; CTD; 1 papers
- ESR1: score 0.60; CTD; 1 papers
- HSD11B1: score 0.60; CTD; 2 papers
- IL6: score 0.60; CTD; 2 papers
- IRS1: score 0.60; CTD; 1 papers
- LBP: score 0.60; CTD; 1 papers
- LPL: score 0.60; CTD; 1 papers
- CCL2: score 0.60; CTD; 1 papers
- ADIPOQ: score 0.60; CTD; 2 papers
- SIRT3 (sirtuin 3): score 0.60; CTD; 1 papers
- SIRT1: score 0.60; CTD; 1 papers
- ICAM1: score 0.59; CTD; 1 papers
- CYP2E1: score 0.58; CTD; 1 papers
- F2: score 0.54; CTD; 1 papers
- PMCH: score 0.54; CTD; 1 papers
- CD40: score 0.52; CTD; 1 papers
- ACSL1: score 0.52; CTD; 1 papers
- FOXO3: score 0.52; CTD; 1 papers
- GPX3: score 0.52; CTD; 2 papers
- HK2: score 0.52; CTD; 1 papers
- NPY5R: score 0.52; CTD; 1 papers
- HADH: score 0.51; CTD; 1 papers
- ADRB2: score 0.50; CTD; 1 papers
- ADRB3: score 0.50; CTD; 0 papers
- APOE: score 0.50; CTD; 1 papers
- GLUL: score 0.50; CTD; 1 papers
- INS: score 0.50; CTD; 4 papers
- NPY1R: score 0.50; CTD; 1 papers
- TF: score 0.50; CTD; 1 papers
- CARTPT: score 0.50; CTD; 0 papers
- GHRL: score 0.50; CTD; 0 papers
- INPP5E: score 0.50; CTD; 1 papers
- FTO: score 0.50; CTD; 6 papers
- NEIL1: score 0.50; CTD; 2 papers
- ADCY3: score 0.49; CTD; 1 papers
- GNAS: score 0.49; CTD; 1 papers
- NPC1: score 0.48; CTD; 1 papers
- PRKAR1A: score 0.46; CTD; 1 papers
- AHR: score 0.45; CTD; 2 papers
- NTRK2 (neurotrophic receptor tyrosine kinase 2): score 0.44; CTD; 1 papers
- SDC3: score 0.44; CTD; 0 papers
- SDCCAG8 (SHH signaling and ciliogenesis regulator SDCCAG8): score 0.44; GENOMICS_ENGLAND; 0 papers
- MYT1L: score 0.44; GENOMICS_ENGLAND; 2 papers
- KCNMA1: score 0.43; CTD; 1 papers
- BBS2: score 0.42; GENOMICS_ENGLAND; 0 papers
- RAI1: score 0.42; CTD; 2 papers
- BBS9: score 0.42; GENOMICS_ENGLAND; 0 papers
- MRAP2: score 0.42; GENOMICS_ENGLAND; 1 papers
- HOXB5: score 0.41; CTD; 1 papers
- AFF4: score 0.41; CTD; 1 papers
- PACS1: score 0.41; CTD; 1 papers
- BBS10: score 0.41; GENOMICS_ENGLAND; 0 papers
- PHF6: score 0.41; GENOMICS_ENGLAND; 0 papers
- VPS13B (vacuolar protein sorting 13 homolog B): score 0.41; GENOMICS_ENGLAND; 0 papers
- AKT1: score 0.40; CTD; 1 papers
- AQP7: score 0.40; CTD; 1 papers
- DPYD: score 0.40; CTD; 1 papers
- FAAH: score 0.40; CTD; 2 papers
- FASN: score 0.40; CTD; 1 papers
- GCG: score 0.40; CTD; 1 papers
- GH1: score 0.40; CTD; 1 papers
- GNB3: score 0.40; CTD; 2 papers
- HTR2C: score 0.40; CTD; 2 papers
- IGF2: score 0.40; CTD; 1 papers
- LDLR: score 0.40; CTD; 1 papers
- MMP9: score 0.40; CTD; 1 papers
- SERPINE1: score 0.40; CTD; 1 papers
- PLIN1: score 0.40; CTD; 1 papers
- PPARA: score 0.40; CTD; 2 papers
- PPARD: score 0.40; CTD; 2 papers
- PRKCH: score 0.40; CTD; 1 papers
- PYY: score 0.40; CTD; 1 papers
- PTPN1: score 0.40; CTD; 2 papers
- TNF: score 0.40; CTD; 4 papers
- UCP1: score 0.40; CTD; 1 papers
- UCP2: score 0.40; CTD; 1 papers
- NAMPT: score 0.40; CTD; 1 papers
- FGF21: score 0.40; CTD; 2 papers
- ANGPTL4: score 0.40; CTD; 1 papers
- MKS1: score 0.40; GENOMICS_ENGLAND; 0 papers
- BBS7: score 0.40; GENOMICS_ENGLAND; 0 papers
- ARL6: score 0.40; GENOMICS_ENGLAND; 0 papers
- TTC8: score 0.40; GENOMICS_ENGLAND; 0 papers
- TMEM18: score 0.40; CTD; 1 papers
- BBS5: score 0.40; GENOMICS_ENGLAND; 0 papers
- GNPDA2: score 0.40; CTD; 1 papers
- BBS12: score 0.40; GENOMICS_ENGLAND; 0 papers
- RMST: score 0.40; CTD; 1 papers
- NEGR1: score 0.40; CTD; 1 papers
- BCHE: score 0.39; CTD; 4 papers
- HTR2A: score 0.39; CTD; 1 papers
- TBC1D1: score 0.39; CTD; 3 papers
- KCTD15 (potassium channel tetramerization domain containing 15): score 0.39; CTD; 1 papers
- HSPA5: score 0.38; CTD; 1 papers
- MIR21: score 0.38; CTD; 1 papers
- ADRB1: score 0.37; CTD; 1 papers
- CIDEA: score 0.37; CTD; 1 papers
- PTGS2: score 0.37; CTD; 1 papers
- SREBF1: score 0.37; CTD; 1 papers
- MTCH2: score 0.37; CTD; 1 papers
- PPARGC1B (PPARG coactivator 1 beta): score 0.37; CTD; 1 papers
- SAT1 (spermidine/spermine N1-acetyltransferase 1): score 0.36; CTD; 1 papers
- TNFRSF1B: score 0.36; CTD; 1 papers
- NR1I3: score 0.36; CTD; 1 papers
- STS: score 0.35; CTD; 1 papers
- CD68: score 0.35; CTD; 1 papers
- CTSS: score 0.35; CTD; 1 papers
- CYP1B1 (cytochrome P450 family 1 subfamily B member 1): score 0.35; CTD; 1 papers
- HMOX1: score 0.35; CTD; 3 papers
- SOD1: score 0.35; CTD; 1 papers
- TRPV1: score 0.35; CTD; 1 papers
- NR1I2 (nuclear receptor subfamily 1 group I member 2): score 0.35; CTD; 1 papers
- CD163: score 0.35; CTD; 1 papers
- MIR34A: score 0.35; CTD; 1 papers
- ACACB: score 0.34; CTD; 1 papers
- CES1: score 0.34; CTD; 1 papers
- IGFBP2: score 0.34; CTD; 1 papers
- NHLH2: score 0.34; CTD; 1 papers
- SOD2: score 0.34; CTD; 3 papers
- KSR2 (kinase suppressor of ras 2): score 0.34; GENOMICS_ENGLAND; 1 papers
- CTF1: score 0.33; CTD; 1 papers
- OGG1: score 0.33; CTD; 1 papers
- PCK1: score 0.33; CTD; 1 papers
- ACHE: score 0.32; CTD; 1 papers
- GPX1 (glutathione peroxidase 1): score 0.32; CTD; 1 papers
- ITGAM: score 0.32; CTD; 1 papers
- SLC22A1: score 0.32; CTD; 1 papers
- VLDLR: score 0.32; CTD; 1 papers
- RAPGEF3: score 0.32; CTD; 1 papers
- ADH1B: score 0.31; CTD; 1 papers
- PARP1: score 0.31; CTD; 1 papers
- CA3: score 0.31; CTD; 1 papers
- CEBPA: score 0.31; CTD; 1 papers
- CS: score 0.31; CTD; 1 papers
- DDIT3: score 0.31; CTD; 1 papers
- FCGR3B: score 0.31; CTD; 1 papers
- FTL: score 0.31; CTD; 1 papers
- IDO1: score 0.31; CTD; 1 papers
- MRC1: score 0.31; CTD; 1 papers
- PFKFB3 (6-phosphofructo-2-kinase/fructose-2,6-biphosphatase 3): score 0.31; CTD; 1 papers
- PRKAR2B: score 0.31; CTD; 1 papers
- TFRC: score 0.31; CTD; 2 papers
- AKR1C3: score 0.31; CTD; 1 papers
- ZNF169: score 0.31; CTD; 1 papers
- MIR130B: score 0.31; CTD; 1 papers
- ACADM: score 0.30; CTD; 1 papers
- ACLY (ATP citrate lyase): score 0.30; CTD; 1 papers
- ACP5: score 0.30; CTD; 1 papers
- ZFHX3: score 0.30; CTD; 1 papers
- CASP1: score 0.30; CTD; 1 papers
- ENTPD6: score 0.30; CTD; 1 papers
- COX7C: score 0.30; CTD; 1 papers
- CPB2 (carboxypeptidase B2): score 0.30; CTD; 1 papers
- CYB5A: score 0.30; CTD; 1 papers
- NQO1: score 0.30; CTD; 1 papers
- ECHS1: score 0.30; CTD; 1 papers
- EFNB1: score 0.30; CTD; 1 papers
- EP300 (EP300 lysine acetyltransferase): score 0.30; CTD; 1 papers
- ETFDH: score 0.30; CTD; 1 papers
- GFPT1: score 0.30; CTD; 1 papers
- HMGB2: score 0.30; CTD; 1 papers
- ME1: score 0.30; CTD; 1 papers
- ALDH6A1: score 0.30; CTD; 1 papers
- MMUT: score 0.30; CTD; 1 papers
- SLC22A3: score 0.30; CTD; 1 papers
- SLC22A2: score 0.30; CTD; 1 papers
- UQCRC2: score 0.30; CTD; 1 papers
- AKAP1: score 0.30; CTD; 1 papers
- GAS7: score 0.30; CTD; 1 papers
- PEX11A: score 0.30; CTD; 1 papers
- SUCLG2: score 0.30; CTD; 1 papers
- SUCLA2: score 0.30; CTD; 1 papers
- SLC16A7: score 0.30; CTD; 1 papers
- ALDH1L1: score 0.30; CTD; 1 papers
- RAB21: score 0.30; CTD; 1 papers
- ZFR2: score 0.30; CTD; 1 papers
- ZBTB7B: score 0.30; CTD; 1 papers
- DCXR: score 0.30; CTD; 1 papers
- CYCS: score 0.30; CTD; 1 papers
- FGGY: score 0.30; CTD; 1 papers
- CYP26B1: score 0.30; CTD; 1 papers
- ATPAF1: score 0.30; CTD; 1 papers
- WNT3A: score 0.30; CTD; 1 papers
- LACTB: score 0.30; CTD; 1 papers
- APCDD1: score 0.30; CTD; 1 papers
- PPM1L (protein phosphatase, Mg2+/Mn2+ dependent 1L): score 0.30; CTD; 1 papers
- MIR130A: score 0.30; CTD; 1 papers
- MIR184: score 0.30; CTD; 1 papers

UMLS: C0028754
